'de novo' NAD+ biosynthetic process from L-tryptophan
Drosophila melanogaster, Gene Ontology annotations

The chemical reactions and pathways resulting in the formation of nicotinamide adenine dinucleotide (NAD+), beginning with the catabolism of L-tryptophan into the precursor quinolinate. NAD+ is a coenzyme that interconverts with its reduced form, NADH, in many redox and catabolic reactions.

Identifier: GO:0034354
Synonyms: 'de novo' NAD biosynthetic process from L-tryptophan
Parent terms: is a aromatic amino acid metabolic process; is a NAD+ biosynthetic process; is a indole-containing compound metabolic process; is a proteinogenic amino acid metabolic process
Aspect: biological process
Evidence codes: IBA biological aspect of ancestor; IEA electronic annotation

Genes annotated directly (2):
- cn (cinnabar): involved in, IEA
- Nadsyn (NAD synthetase): involved in, IBA
